ZNF274 (zinc finger protein 274)
Homo sapiens, ChEA3 tissue library, breast

Content: genes co-expressed with the factor in samples of this tissue

Co-expressed genes (300):
MRGPRX3, CH507-236L23.5, TAS1R2, CCN6, SLC4A9, RP11-548K12.7, POM121L4P, CBFA2T2, MTCO2P9, SPMAP1, DAGLB, DRD3, CAPN14, ZNF555, DMC1, RP11-959I15.1, KRT74, MAGEA10, GNAT1, GAPDHP48, RP11-548K12.6, NPAP1P6, ZAN, RP1-159M24.1, TAAR2,
OR2P1P, PEAK3, TMEM17, LY6L, ADAMTSL1, RP1-169K13.3, RPSAP66, TNRC18P2, FGF6, AC114814.2, DMRTB1, BMS1P8, DUSP8P2, ACTL7B, FGFR3P1, U51561.1, RP11-20P5.2, PHOX2B, RP11-345P4.11, OR7A18P, POM121L10P, R3HDM4, CTD-2555K7.3, IFNLR1, IMP3P1,
AC068831.12, DMRTA2, KRT8P19, IZUMO1R, ACNATP, RP11-492D6.3, SLC25A36P1, RPSAP34, AC093166.2, SHC1P1, UGT2A2, AC138035.3, RP5-998G20.1, OR4A4P, GAPDHP45, DPEP3, MRPS21P2, MTND2P17, C10orf62, CICP7, OR51S1, ECM1P2, TTBK1, POU5F1P6, GPR83,
RP11-810H18.1, RP4-562J12.1, OR10H1, GGTA2P, AC104131.1, MARK2P17, CLRN2, NYX, RP11-351O2.2, AC002523.1, IL17B, PURA, CAPZA3, SPATA31F2P, AC005336.5, AC062016.2, UBBP3, OR2L1P, GYG1P1, LA16C-60H5.7, OR4B1, RP11-29B11.5, RPL34P29, PDE4C, AQP2,
RP11-963H1.1, AC097523.1, AC006130.4, NUS1P3, AF238378.7, RP11-420L9.2, RUFY3, IFNA10, SERPINA2, CICP19, KRTAP4-5, OR4G4P, PLPP4, OPN4, RP11-570J4.2, AC111200.7, SLC36A3, GRAMD4P6, LHFPL1, RP11-344N17.6, GLUD1P3, RASGRP3, GAPDHP23, LGI3, AC005722.4,
KRTAP5-5, RP11-6B19.3, BCAR1P2, SSTR4, FATE1, OR1A1, OR6J1, KRT42P, RP11-417B4.3, ASIC2, RPL18AP16, ZFYVE21, NTSR2, RP13-672B3.5, CST13P, ZMYND15, MUC17, KRT27, IGHVII-78-1, PSD2, SLAMF1, HMGB3P7, MAG, AC006022.4, TMEM235,
BPIFB4, OR7A1P, GAPDHP21, GLTPD2, HIGD1AP14, TMEM229A, RRP7A, OR8G1, ALG1L15P, KRTAP10-3, RP11-424C20.2, REG1B, RP11-395C3.1, KIR2DL2, IGKV2D-18, TMEM97P1, ZNF415, NR1H3, OR4A42P, ATOH7, RP3-412A9.15, ATP4A, R3HDML, AC013399.3, SALL4P6,
RP11-93O17.1, CCDC27, MPC1L, CRLF2, AC104308.2, RP11-457I16.4, ADAD1, CDNF, RP11-116B19.2, DUSP8P1, RP11-356C4.6, CACTIN, OR2T27, IL3, CTDP1, LCN9, DENND1C, CD2, RBM8B, OR2A7, RP11-404G16.2, FAM135B, PGA5, DNAJB1P1, PRAMEF15,
SERPINH1P1, POU2F3, SIGLEC12, FKBP11, KRTAP4-1, FOXL2, MROH4P, CLUHP3, MTCO1P52, GOLGA2P4, RP11-1360M22.2, CTC-295J13.3, GLUD1P2, GLT6D1, AC010240.3, RP11-368P15.1, TEX55, ARL11, LIPM, POU5F1, RPL29P25, HNRNPA1P39, RPSAP15, SPATA31E2P, SFPQP1,
IGHVII-53-1, XKR4, RIBC1, ZBTB3, OR7D4, MUC22, SCN11A, HLA-J, DFFB, RNF222, SNX18P9, MROH7-TTC4, DRAXIN, ULBP2, RP11-24M17.5, RP11-335G20.7, SAMD14, ZSCAN20, SSTR5, VRTN, VN1R17P, HMGN1P2, RP11-267M23.6, PTP4A1P3, FMO9P,
AF196972.4, RFKP2, SSX6P, CYP4F2, OR2L2, BCRP2, AL022345.10, NF1P12, NKX2-6, EXOC7P1, KCNT2, AQP6, NKX2-3, FOXP3, MYLKP1, EPC1, PRR13P3, KIF4CP, KLF2P1, KCP, OR2A5, DPEP2, C1orf174, USH2A, TAFA2,
RP11-72I8.2, OR52B6, SPATA31C1, HYPK, OTOF, AC008132.13, OR2H1, FBXO36, CDH12, PINLYP, PRSS36, LRRTM4, ZSCAN5B, TRIM49D2, AC009518.2, BEST1, ZNF766, SMAD4, CCDC12, ZNF71, RHEBL1, TMEM108, FCRL2, OPN1LW, RP11-791G16.4
